Organism: Homo sapiens
Source: SynGO

Annotated genes (1):
- ACTG1 (actin gamma 1): PMID 9875357 (intacttissue, em, antibody)

Synaptic term: presynaptic actin cytoskeleton
GO term: GO:0099143
